Factor: Hr4 (Hormone receptor 4)
Species: Drosophila melanogaster
Database: ChIP-Atlas target genes
Method: ChIP-seq peaks within 5 kb of the transcription start site, averaged over public experiments; at most 1,000 genes are listed

Genes ranked by mean peak score (1000):
ORY, zyd, Cpr78Cc, CG7632, CG11309, CG1774, CG1638, CG1635, mub, Rgk3, ASPP, CG11050, Zw, Ssu72, CG14223, TRAM, CG3706, CG3704, CG32815, Sgs8, Sgs7, Sgs3, CG7512, CG33500, CG33272,
Cib2, Shmt, CG3726, org-1, CG32713, for, Fhos, CG9330, CG9231, CG14100, PNPase, Gprk2, CG5757, CG5098, CG9663, CG3277, fray, chn, CG7694, MFS10, CG32638, CG15717, scro, l(2)gd1, Reps,
Tcs5, Gdap1, CHMP2B, CG4611, CG10674, Dhrs4, CG31145, CG3149, AdamTS-B, kirre, eIF2Bbeta, Ugalt, CG2681, CG2680, Lint-O, NFAT, NimC4, LpR2, mRpS10, Caf1-55, CG34316, CG31344, Art3, vrs, Desat1,
CG5509, CG18549, moody, CG4313, ds, Ptpmeg2, fok, ap, dnc, Mad, Smg5, Ance-2, Ance, ninaG, bumpel, Sptz, CG45676, tank, Ir25a, CG12194, sick, sano, Dok, Acsf3, Atg5,
zfh1, NijB, CG3961, Drak, CG33235, Hexo2, CG4766, CG2004, CG1142, Ptp4E, CG44774, CG16753, CG42331, CG13631, AstA, sdk, CG31612, aos, Mtl, CG5611, CG6927, CG32772, CG4741, CG4707, CG42361,
CG42360, Adck1, hll, NimC3, slif, Ssl1, Chro, Gk2, CG13921, Lmpt, stl, blw, CycB, CG42260, Reph, Trp1, Dll, slp2, Sesn, DCTN4-p62, CG46429, CG2070, CG2065, Rdh1, Grl43a,
Alg3, Spn28B, RapGAP1, Setd3, CG4586, CG3040, jp, brwl, CG46468, TAF1C-like, MESK2, Fkbp14, CG46395, sls, CG14974, CG10359, CG10357, Dolk, CG8306, CG5089, px, Sr-CIII, Sr-CI, CG42300, Ac13E,
LPCAT, CG42395, Ldh, CG10163, amn, Hers, sgg, Tlk, GV1, Strn-Mlck, Pex11, CG8320, CG8314, Su(var)205, Ssb-c31a, CG8372, CG8360, CG8353, CG8349, CG8292, CG5550, Pfdn1, ND-51, Lk6, Kr-h2,
Fbw5, CG9154, CG9150, CG9147, CG13994, row, mRpL41, Hex-C, CG8093, CG8079, CG11808, rudhira, p, osp, mRpL19, CG8036, CG8032, CG1578, Ino80, Aptx, CG31244, CG1607, Pldn, Dph1, Dnai2,
CG14135, lsn, Cby, CG6656, CG6569, CG31431, CG31178, CG31174, prage, mTerf5, Non3, CG7988, CG7183, CG14314, CG43131, caup, Sgt, CG1888, g, Grip91, CG11151, CG11134, shep, svr, CG17896,
CG17778, grn, CG43389, sel, magu, Def, COX7AL2, CG31668, Kank, chif, CG4455, Hyls1, tara, Pink1, ND-ASHI, Mcm6, Fum2, Fum1, CG5953, CG32264, dve, CG42747, Lsp1beta, Gdap2, opa,
CG32639, mRpS23, Polr2C, GatC, E(spl)mgamma-HLH, E(spl)mdelta-HLH, PolG2, CenG1A, CG43116, boi, Vti1b, Vha100-2, Vps33B, RanGAP, Ptx1, MED28, Hs2st, Fur1, CG4553, CG10237, mbl, larp, OtopLa, CG43108, CG34417,
simj, CG8003, CG32066, Adi1, CG4496, Gapdh2, CG16952, Hex-A, wake, shrb, alc, Prp38, Hydr1, CG8788, CG44286, CG31789, CG10413, CG10333, Fer2, CG5916, Mic26-27, kl-5, Tpr2, SkpA, Hmt4-20,
sim, CG12769, pigs, PIG-F, Lon, APC7, CG44569, Eaf6, Mul1, FoxL1, Tmem18, Tango1, Nup54, Dyb, DUBAI, CG31635, Eip75B, E23, CG8838, mgl, CG32182, CG32181, Adgf-A2, unc-119, tyn,
Irk1, CG46310, CG42780, CBP, yellow-e3, Girdin, GILT1, CG42494, Dpm3, MnM, CG14377, CG14374, Atf3, Rubicon, CAH3, rdx, pasha, mRpL23, Svil, Med, CycG, CG9004, CG8993, CG1792, CG15877,
CG1317, Mnat9, Pdrg1, Pal1, Mef2, CG1418, sgl, Mis12, CG9953, CG10064, gdl-ORF39, gdl, Z600, MsrA, MYPT-75D, CG7857, CG7841, CG8051, CG8034, scrt, CG9525, CG32985, CG31886, Alh, SLIRP2,
Mkk4, Dhod, CG42489, Sys1, Cyp310a1, CG7065, oxt, Elp5, CG1275, Vps15, St2, RluA-2, RluA-1, CG8420, Hk, CG12643, Snp, Rme-8, Rab32, CG44249, CG13501, Grl58a, RhoGAP18B, CG4049, CG3257,
CG3253, bves, Stt3A, grh, IntS9, CG43295, CG12910, CAP, aay, Tat, Shc, tutl, mlt, Spn31A, Pen, Pak3, KCNQ, Cpr31A, CG42240, CG10405, Art2, CG3009, PAN3, CG46443, sm,
CG43277, CG42753, CG18367, CG42327, tio, cu, CG31693, CG18577, pds5, otk2, Mppe, Cyt-c-p, Cyt-c-d, Bulli, CG31808, CG10147, pdgy, eag, CG9030, CG6912, lncRNA:CR43337, CG42788, CG17834, ph-p, D2hgdh,
rt, mRNA-cap, Fbxl4, CG7377, CG42271, CG33268, CG32086, Dus2, CG12507, Rtnl1, pico, Nup205, CG17652, CG17646, oc, MED14, Kah, CG30154, CG30151, Bbd, CG13423, mbc, Nup98-96, Myo61F, CG9184,
CG10874, Mhcl, Hsp67Ba, Hsp27, Hsp23, CG10185, gish, CG32512, gro, frc, Gorab, E(spl)m8-HLH, E(spl)m7-HLH, E(spl)m6-BFM, Coq4, CG32176, CG12229, CG11858, CG11857, Kdsr, Lsd-2, galla-1, exu, Rbsn-5, Piezo,
PAPLA1, Fem-1, CG13437, Acbp1, norpA, mRpL33, CG12693, mrj, Shark, Unc-76, CG16903, stet, robl62A, Ptp61F, CG6118, GstE13, RpS28a, Mgat2, Axn, pum, Rpn5, Prx3, PSMG1, Hat1, Hpf1,
CG10979, nrv1, lbm, Tsp42El, Tsp42Ek, Reg-5, Orc4, ETH, CG3611, CG18540, CG18539, CG14505, CG12849, CG15646, CG12708, cad, CG4218, bowl, bnl, NK7.1, CG43707, CG31459, slbo, P5CDh1, CG7304,
CG4497, CG14563, TTLL4B, Gnpnat, CIA30, CG7601, rost, ems, cerv, CG9215, CG8097, CG7872, CG42299, CG18662, CG13101, CG12316, sns, pcx, Vinc, REPTOR, His4:CG33909, His4:CG33905, His4:CG33903, His4:CG33901, His4:CG33889,
His4:CG33887, His4:CG33885, His4:CG33883, His4:CG31611, His3:CG33866, His3:CG33863, His3:CG33860, His3:CG33857, His3:CG33854, His3:CG33851, His3:CG33848, His3:CG33845, His3:CG33842, His3:CG33839, His3:CG33836, His3:CG33833, His3:CG33830, His3:CG33827, His3:CG33824, His3:CG33821, His3:CG33818, His3:CG33815, His3:CG33812, His3:CG33809, His3:CG33806,
His3:CG33803, His3:CG31613, His2B:CG33910, His2B:CG33908, His2B:CG33906, His2B:CG33902, His2B:CG33900, His2B:CG33888, His2B:CG33886, His2B:CG33884, His2B:CG33880, His2B:CG33878, His2B:CG33870, His2B:CG17949, His2A:CG33829, His2A:CG33826, His2A:CG33823, His2A:CG33820, His2A:CG33817, His2A:CG33814, His2A:CG33808, His2A:CG31618, His1:CG33864, His1:CG33849, His1:CG33846,
His1:CG33843, His1:CG33840, His1:CG33837, His1:CG33813, His1:CG33801, His1:CG31617, CG8746, CG15429, CG14052, hdm, Ykt6, CG32988, CG32987, CG32986, CG32983, hid, Samuel, jar, dbe, aru, PNUTS, Or88a, CG14357, CG12402, CG34283,
ed, Sil1, Cad96Cb, Jhbp7, tsr, sei, gammaSnap1, dsh, Glyp, GCS1, CG4259, CG1738, CG1737, CG11756, NdufV3, lama, Rad60, Klp64D, EloA, Cyt-c1, CG46456, CG4467, mrt, CG3368, vvl,
spri, side, ktub, Pka-R1, Mst77F, Cyp6v1, CG44812, CG44290, CG43447, Gar1, CG34396, lectin-37Db, bbg, CG5167, Pax, L, DNAlig3, Cyp9f3, Cyp9f2, CG13085, Alp12, Mesh1, Cyt-c1L, CG11899, tin,
pre-mod(mdg4)-O, pre-mod(mdg4)-N, pre-mod(mdg4)-AA, mod(mdg4), PH4alphaNE3, CG31021, CG31019, CG31016, CG2246, CG13244, fkh, UQCR-6.4, ReepA, Rab4, POSH, Nup214, Ns2, CG46428, CG43324, CG42239, CG14480, tmod, sip1, mol, CG14006,
CG11149, CG11030, Uro, CG7179, CG7164, Brd7-9, CG32486, bchs, Sox14, PPP1R15, CG9021, CG14000, mRpL24, jet, elg1, betaggt-I, Trs20, SsRbeta, Pgm1, synr, ey, Or85f, InR, FER, CG46306,
CG32115, CG13004, PRAS40, Hr3, CG46321, CG12912, Ten-a, lawc, Trf2, SoxN, PIG-T, l(3)neo43, Tm1, MRG15, Cp190, CG4338, mthl10, mth, egh, Ptpmeg, CG33725, CG12985, CG10660, pbl, scramb2,
elav, Sk2, Prx4, CG9380, CG32485, sbb, ara, ab, wde, plh, mms4, Nop10, CG7222, CG12935, CG12341, Act5C, nw, RpL27, CG5039, Idh3g, CG4743, CG4730, scpr-C, RpL3, Obp84a,
GCC88, CG6693, CG17726, Noc3, CG1227, CG10053, Dtwd2, jigr1, Tina-1, CG3770, CG3760, CG30427, CG2811, CG15861, raskol, aop, His2B:CG33904, His2B:CG33898, His2B:CG33896, His2B:CG33894, His2B:CG33892, His2B:CG33890, His2B:CG33882, His2B:CG33876, His2B:CG33874,
His2B:CG33872, His1:CG33831, His1:CG33828, His1:CG33825, His1:CG33822, His1:CG33819, His1:CG33816, His1:CG33810, CG8173, CG15629, Obp99d, Obp99b, Dup99B, CG15506, pnr, alphaCOP, PIG-Wa, Optix, Eogt, CG3557, CG17249, CG13920, CG13919, Bro, Atxn7,
18w, amon, Yif1, CG6425, CG14441, stck, CG7800, trx, SrpRbeta, His2B:CG33868, His2A:CG33865, His2A:CG33862, His2A:CG33850, His2A:CG33847, His2A:CG33844, His2A:CG33841, His2A:CG33838, His2A:CG33835, His2A:CG33832, CG6511, CG43965, CG32022, Prps, ytr, gbb,
eIF6, Ip6k, zfh2, Mal-A6, Mal-A5, Mal-A4, Mal-A3, CG5194, Gbs-70E, brat, babos, Dsp1, CG9921, CG9919, ush, cbt, dy, cic, chk, Zip42C.2, Zip42C.1, Oatp30B, Mnt, CG45092, CG10555,
CG3655, ogre, bou, sea, ovo, fabp, bab2, Src64B, Mrp4, HDAC1, CG6465, CG3638, CG32246, Phyhd1, CG11403, Mob2, Ids, lectin-37Da, Lectin-galC1, Dpit47, CG15908, Adf1, CG43107, sphinx2, sphinx1,
Rac2, Orc1, Drat, Cyt-b5, CG43658, CG14835, Tmhs, CycA, CG7264, CG43064, CG13937, Aprt, RpL14, Nelf-E, CG6282, CG5989, rols, yin, DIP1, CG2930, CG10631, CG10628, Dus3, ZnT63C, PpN58A,
Fili, Dr, CG6527, CG14968, topi, phr6-4, mia, Whamy, Sfp38D, Naa80, MED6, CG9471, CG2611, CG2608, CG2519, CG18810, CG17470, CG13898, tai, dare, Fbl6, CG30033, CG18336, CG18335, CG13220
